Organism: Homo sapiens
Source: ENCORI (starBase), predicted sites supported by Argonaute CLIP-seq

Targets (323):
AC012254.2, ADAMTSL1, ADNP2, ADPGK, AFAP1, AFF1, AFF4, AK2, AL096711.2, AL121758.1, ALX4, AMMECR1L, AMOT, ANKRD11, ANKRD44, ANP32B, APC, AR, ARID1A, ARIH1, ARPP19, ASAP1, ATE1, ATP2A2, ATP5F1A,
ATXN1L, BCL2L2-PABPN1, BMPR2, BRI3BP, BSDC1, C14orf119, C18orf21, C9orf78, CADM2, CAMK2B, CAP1, CAPN2, CAPN7, CARD8, CCNI, CDH11, CELF2, CGGBP1, CHIC1, CHM, CHST3, CLDN12, CLIP1, CLSTN2, CPOX,
CREB1, CRIM1, CRY1, CRY2, CTDSP2, CTDSPL2, CUL2, CYBB, DCP2, DCTN2, DHX40, DIRAS2, DLG2, DSP, DST, DSTN, DYNC1H1, EDARADD, EDNRA, EFR3A, EMSY, EPB41L4A, ERI3, ERMP1, ESM1,
EXOC5, F11R, FAM168A, FJX1, FOXO3, FOXRED2, FRS2, FUBP1, FURIN, FXN, FZD4, GALNT10, GALNT6, GDAP1, GDI2, GGPS1, GLG1, GNS, GOLPH3, GOPC, GORASP2, GPRASP1, GPS1, GTPBP10, H6PD,
HAPSTR1, HERC1, HIF1AN, HIPK2, HIVEP1, HNRNPD, HOXB3, HSDL2, HSPB7, IER3IP1, IGF1R, IGKC, IL6, ILK, IPO9, ITSN2, JMJD1C, JOSD1, KDM7A, KIAA0408, KIF3C, KIF5B, KIRREL1, KLHL7, LAMTOR4,
LARP1, LAYN, LIPA, LNPEP, LONRF2, LPP, LRIG3, LRP5, LRP8, LTBP3, LYPD3, LYSMD3, MAGI2, MAN1A2, MBNL1, MBOAT2, MBP, MDM4, MECP2, MEF2C, MIA3, MIGA1, MKLN1, MLPH, MMGT1,
MRPL33, MRPS23, MTCH2, MTCL2, MYCBP2, MYCT1, MYH9, MYO18A, NAGA, NAPB, NASP, NCR3LG1, NDFIP2, NECAP1, NFAT5, NFE2L2, NFIA, NFIB, NIPAL1, NLGN4Y, NLK, NOC2L, NOL4L, NPEPPS, NPHP3,
NPHP3-ACAD11, NPM1, NT5DC3, NUCLEOLIN, ODAD3, ONECUT2, PABPN1, PACC1, PAFAH1B1, PAN3, PDCD2, PDCD5, PDE7A, PDP2, PDPK1, PDXK, PEG3, PELI2, PIGM, PIGS, PIP5K1A, PLD1, PLXNB2, PMEPA1, PMM2,
PNPLA2, PNPO, PNRC2, PODXL, POLE, POLR3E, PPFIA1, PPP1CB, PPP1CC, PPP1R3B, PRELID3B, PRICKLE2, PRNP, PRRC2C, PSMA4, PTEN, PVR, PXN, R3HDM1, RAB10, RAB11A, RAB2A, RAP2A, RASAL2, RASSF8,
RBAK, RFWD3, RHOU, RIMS3, RNF111, RNF149, ROR1, RPL15, RPRD1A, RYR2, S100PBP, SART3, SEC61A1, SENP6, SEPTIN4, SERPINE1, SESN3, SETD2, SFT2D2, SH2B3, SIX4, SKIL, SLC1A4, SLC25A17, SLC30A7,
SLC35F1, SLC7A1, SMARCC2, SMG1, SMIM8, SMURF2, SNCA, SNX27, SORT1, SOX11, SOX5, SRL, SRXN1, ST8SIA3, STK35, STK38L, STON1, STX6, SYP, TADA2A, TAF7, TENT4B, THRB, THSD1, TICAM1,
TIRAP, TMBIM6, TMED7, TMEM165, TMEM243, TMEM248, TMEM33, TMEM65, TMPO, TMX3, TPM1, TPM4, TRAF7, TRIM2, TRIM35, TSPAN5, TTC23, UBC, UGCG, UHRF2, UPF2, USP14, VAMP3, VEZF1, VLDLR,
WDR74, WIPF3, XIAP, ZBTB38, ZBTB43, ZC3HAV1, ZFAND3, ZFHX3, ZFYVE26, ZIM2, ZMAT3, ZNF107, ZNF142, ZNF207, ZNF337, ZNF384, ZNF507, ZNF592, ZNF655, ZNF697, ZNF711, ZNF766, ZNF850

microRNA: hsa-miR-676-3p
